Cayman type cerebellar ataxia
Rattus norvegicus, Alliance of Genome Resources disease annotations

An autosomal recessive cerebellar ataxia characterized by marked autosomal recessive inheritance, psychomotor retardation, cerebellar dysfunction including nystagmus, intention tremor, dysarthria, and wide-based ataxic gait, hypotonia and the absence of retinal abnormalities that has material basis in mutation in the ATCAY gene on chromosome 19p13.3.

Identifier: DOID:0060694
Synonyms: ATCAY; ATCAY-RELATED CONDITION; Cayman ataxia; Cayman cerebellar ataxia
Parent terms: is a autosomal recessive cerebellar ataxia
Evidence codes: IEA electronic annotation

Associated genes (1):
- Atcay (ATCAY kinesin light chain interacting caytaxin): implicated via orthology, IEA based on ATCAY (Hsa), Atcay (Mmu)
